Organism: Homo sapiens
Source: Enrichr library ARCHS4 Kinases Coexp
Set type: genes whose expression correlates most with the named gene across public RNA-seq samples
Resource: http://amp.pharm.mssm.edu/archs4

Genes (299):
PDE3A, H3P4, EEF2K, KIN, STOX2, B4GALNT4, KIF5C, FAM171A2, HSPB9, SPECC1, KRT8P47, BRMS1, H4C5, SETD7, CPSF1P1, NUFIP2, TAF1D, PTPRS, AACS, HECTD1, CLIP2, SAMD13, NRXN2, RGS8, EEF1A1P9,
BAALC, ZSCAN5A, NR1H4, CDK19, PLEKHJ1, DDB1, ATMIN, ZNF844, VAT1L, AC007389.1, PDE4D, AKR1B10, TUB, EEF1A1P6, H1-1, AC019109.1, FEM1B, GALNT17, SYT13, SBF1, RLIM, DIO3, CASTOR2, GSR, PAFAH1B1,
KIF5B, H2BC27P, ZNF75A, ZNF277, ADCY9, CHKA, SPTBN1, KIAA0586, DPP9, TMEFF1, RUFY3, ARGFX, NCS1, ACTG1P4, POLR3A, AC005943.2, PAQR3, KRT8P9, RAP2A, PTPN11, EEF1A1P33, CDC5L, FBXW11, H1-4, CTC1,
KIF26B, SDK1, PPEF2, DUSP9, EEF1A1P25, KIF1B, H2BC11, AGMAT, H2AC21, TAOK1, NDUFS7, H2AC25, TSPAN10, SCAND3, KIF1A, DBP, H3C2, HINT3, MEX3D, H3C13, RASSF8, ARGFXP1, TMOD2, ADGRL3, GGA1,
NADK2, PSPH, ZNF623, NKAPD1, H2BC17, CHST3, SPOCK2, PCDHAC1, HDLBP, SRXN1, NQO1, GOLGA3, HEATR5A, MEGF8, ATP9A, PANK3, EEF1A1P13, CANX, KIF3B, HPS3, RPSAP36, SPTAN1, C14orf132, TBC1D14, ZBTB37,
GLUD1, PRMT7, KCNMB4, GCLM, MTCL3, FAT1, BLTP3A, EIF4BP7, FOXK1, USP22, YBX1, ARPP19, CTC-360G5.8, TXNRD1, EEF1A1P29, HAPSTR1, SMARCD3, AC013461.1, ANK2, AC090094.1, EEF1A1P5, KLHL5, PIP4K2B, PALM, NEDD8-MDP1,
METRN, SACS, TBC1D16, CRELD2, SHC3, ZNF546, H3C10, H2AC15, SLC4A8, MATCAP2, H3C6, EEF1A1P4, KRT18P33, BRAT1, RP11-140L24.4, MAPK6, MTRNR2L3, H2AC8, H2BC15, SUMO2P6, PCYT2, PGPEP1, DACT3, WDR72, ZNF638,
ZNF460, GUSBP9, H4C2, LONRF2, CNR1, PC, LLGL1, ALYREF, DYNC1H1, CLTC, DYNC1LI2, EIF4BP3, DCLK1, BLCAP, NRSN1, CCNL1, BHLHA15, DCTN5, H2BC18, H1-2, RP11-1415C14.4, DNAJC5, ZNF354B, SPRED1, NDUFS1,
CIRBP, BAGE2, SLC24A4, ATP5MC3, IRGQ, HES7, UBA2, NTN1, H2BC12L, UBFD1, KCNS2, FJX1, RP11-124L9.6, RPS10-NUDT3, MAPK4, TMEM178B, ID1, TRIM2, ARHGAP5, EXOC6B, SLC22A17, WDR74, H2AC19, SLC4A7, RCAN1,
H3C14, PLCD4, NEFL, PJA2, PLPPR3, COA5, H2AC11, CTNNA2, WDR31, SPRING1, BSCL2, TRIO, RPL7L1, TMEM107, KCNQ2, AL135787.1, H3C12, FCGR2A, ALKBH5, SYNGR3, NDRG3, ZNF774, PLCG2, FAM219A, MIB1,
GNB4, EIF2S2P4, TNPO1, LRP3, GTF2IRD2, RRP36, H2BC3, SMLR1, CAMSAP1, RP11-589F5.4, H3C1, CBARP, DDX19A, H4C13, BPNT2, ARHGEF12, H3C3, PODXL2, CSRNP3, SIPA1L2, H3C15, EIF4HP1, MAPK8IP1, H2BC8, UBE2SP1,
H2BC4, CD6, AGAP1, ARHGAP12, H2AC4, MEIS3, H2AC6, PLLP, FKRP, OSBPL10, PCDHGA1, RP11-20I23.1, LIFR, RP1-34B20.21, FAT3, UNC13C, ASPH, SUCO, SYT11, H2BC5, RPN1, ZBTB38, ADGRB2, DIP2B

Gene list: MAPK9 human kinase ARCHS4 coexpression
